mitotic DNA damage checkpoint signaling
Candida albicans SC5314, Gene Ontology annotations

A signal transduction process involved in mitotic DNA damage checkpoint.

Identifier: GO:0044773
Synonyms: intracellular signaling cascade involved in mitotic DNA damage checkpoint; mitotic DNA damage checkpoint; signal transduction involved in mitotic DNA damage checkpoint
Parent terms: is a DNA damage checkpoint signaling; is a mitotic DNA integrity checkpoint signaling
Child terms with annotated genes: mitotic G2 DNA damage checkpoint signaling (6); mitotic G1 DNA damage checkpoint signaling (2); mitotic intra-S DNA damage checkpoint signaling (12)
Aspect: biological process
Evidence codes: IBA biological aspect of ancestor; IEA electronic annotation

Genes annotated directly (6):
- RAD53 (serine/threonine/tyrosine protein kinase): involved in, IBA
- MEC1 (protein kinase): acts upstream of or within, IEA
- TEL1 (DNA-binding protein kinase): acts upstream of or within, IEA
- DUN1 (serine/threonine protein kinase): involved in, IBA
- HTA1 (Hta1p): acts upstream of or within, IEA
- CAALFM_C207530CA (serine/threonine protein kinase): involved in, IBA

Further genes annotated to more specific terms (15):
- MEC3 (Mec3p)
- CAALFM_C600540WA (uncharacterized protein)
- MRE11 (MRX complex nuclease subunit)
- CAALFM_C402700WA (uncharacterized protein)
- CAALFM_C208380CA (protein kinase activating protein)
- BMH1 (14-3-3 family protein)
- DDC1 (Ddc1p)
- CDC28 (cyclin-dependent serine/threonine-protein kinase)
- CDC45 (DNA replication initiation factor)
- CAALFM_C600770CA (uncharacterized protein)
- GCN2 (serine/threonine-protein kinase)
- GIN1 (chromatin-modulating protein)
- GCN1 (Gcn1p)
- RAD50 (MRX complex DNA-binding subunit)
- CDC7 (serine/threonine protein kinase)
